Compound: NITROVIN
Species: Homo sapiens
Database: Probes & Drugs

Targets (5):
- FFP: biochemical pActivity 4.3
- HTT (huntingtin): biochemical pActivity 5.0
- KMT2A (lysine methyltransferase 2A): biochemical pActivity 4.75
- MEN1 (menin 1): biochemical pActivity 4.75
- RORC (RAR related orphan receptor C): biochemical pActivity 5.32
